Organism: Homo sapiens
Source: miEAA, miRPathDB GO Biological process mature

microRNAs (4):
hsa-miR-103a-3p, hsa-miR-15a-5p, hsa-miR-15b-5p, hsa-miR-195-5p

microRNA set: RNA 5'-cap (guanine-N7)-methylation
